Organism: Caenorhabditis elegans
Source: WormEnrichr library GO Cellular Component AutoRIF Predicted zscore
Set type: genes predicted for the term from their co-expression with genes already linked to it

Genes (200):
acr-8 acy-3 alp-1 asb-2 asd-2 atgp-1 bam-2 blmp-1 C05D10.4 C11E4.6 C14A4.12 C14H10.3 C15H9.9 C18B2.3 C18D11.1 C24A3.2 C46G7.2 C51E3.9 ceh-18 cest-16 cor-1 cpna-1 D2092.4 deb-1 dep-1
dim-1 dlk-1 dnbp-1 dnj-24 dyc-1 dys-1 eff-1 egal-1 egl-13 egl-15 egl-19 egl-44 emb-9 eps-8 exc-5 exc-7 F07A11.4 F10G8.8 F11E6.8 F13D2.1 F14B8.5 F21C10.7 F32B5.7 F35A5.1 F35H10.10
F36G3.1 F40A3.6 F42C5.9 F42H10.3 F43B10.1 F44A2.5 F44B9.2 F54D1.6 fbxl-4 fdgt-1 fln-2 frm-3 fut-8 gas-1 gei-1 gei-15 gid-2 gldi-9 gly-6 got-1.2 gsnl-1 gyg-1 hex-2 hlb-1 hpo-28
hsp-25 hum-4 hum-6 ifa-1 ifb-1 ifd-1 ifo-1 ifp-1 inx-1 inx-13 inx-5 itx-1 jph-1 K09A9.6 ketn-1 kgb-1 kin-2 kin-29 klp-3 kvs-5 lec-3 let-2 lev-11 lim-9 lron-3
ltd-1 maph-1.1 mca-2 mct-4 mig-6 mlc-1 mrp-1 mup-2 mup-4 mxt-1 myo-3 ncx-2 nep-2 nhl-1 nhr-3 nkb-3 nrfl-1 oac-46 pan-1 pat-12 pat-2 pat-4 pqn-35 prmn-1 ptc-3
ptp-1 rfip-1 rga-5 rig-6 rpl-11.2 rrc-1 saeg-1 sdha-1 sem-4 set-18 set-30 sfxn-5 shn-1 slo-1 sma-5 soc-2 sorb-1 spv-1 sup-12 T03G6.3 T12D8.9 T13C2.3 T13H5.1 T19D12.1 T21B6.3
T23E7.2 T23F2.2 T28D6.4 tag-278 tag-343 tax-6 test-1 tmc-2 tmem-24 tni-1 tns-1 tnt-3 trak-1 tric-1B.1 tsp-14 twk-8 ucr-2.1 ucr-2.2 uig-1 unc-112 unc-15 unc-36 unc-43 unc-44 unc-52
unc-53 unc-68 unc-70 unc-82 unc-83 unc-95 unc-96 vab-19 vha-12 vha-15 vha-20 vha-5 W05B5.1 W05F2.4 W06A7.2 wdr-62 Y43E12A.2 Y43F8B.1 Y44A6D.3 Y45F10B.13 ZC190.4 ZC247.2 zig-12 zipt-13 zyx-1

Gene set: striated muscle thin filament (GO:0005865)
